RNA polymerase II transcription regulatory region sequence-specific DNA binding
Homo sapiens, Harmonizome dataset GO Molecular Function Annotations 2023

Interacting selectively and non-covalently with a specific sequence of DNA that is part of a regulatory region that controls the transcription of a gene or cistron by RNA polymerase II. (Gene Ontology, GO_0000977)

Link: http://amigo.geneontology.org/amigo/term/GO:0000977
Set type: molecular function
Association: gene-molecular function associations from curated gene annotations
Measurement: association by literature curation

Genes (1226):
ZFP82, ZNF76, ZNF273, ZNF16, LYL1, PBX4, HESX1, ATF6B, ZNF780A, HES2, ZNF355P, ESX1, ZNF358, TFDP2, FOXL3-OT1, ZNF699, SOHLH2, ZNF613, POU3F1, POU1F1, SRY, SIX4, HOXC5, ATF6, TEAD1,
TCF7L2, ZIM3, KLF12, DMRTA1, ZBED2, TBX15, PPARD, ZNF445, SNAI3, POU3F3, DMRT3, HIVEP2, TBX18, ZNF813, HAND1, RREB1, ZNF668, ZNF723, HES7, ZNF268, ZNF695, LRRFIP1, MXD4, ST18, DUX5,
EGR1, GTF2IRD1, ZNF254, ETV7, SIX1, WBP2, ZNF221, PAX9, HSFX1, ZBTB7C, ZNF229, SP2, ZSCAN22, ZNF716, PURG, HDX, NKX1-1, ZNF860, SOX10, KCNIP3, MIXL1, GATA6, SKI, HOXA5, NFE2,
USF1, VENTX, SP9, FIGLA, ZNF107, ZNF14, ZFX, ZNF37A, EHF, FOXD3, ZNF280B, ZNF143, CEBPE, GATA5, ZNF561, TFDP1, PPARA, GSC2, MLXIP, ZBTB4, SP4, ZNF606, ZNF319, ZNF727, DLX5,
PRDM5, ZNF160, REL, SOX5, ZNF837, ZNF461, FOXD4L3, NRIP1, SALL3, PURB, FOXQ1, STAT6, POU2F3, ZNF782, ZNF136, EBF2, NR1H2, DMTF1, LHX3, OTX1, ZNF740, THAP10, LHX8, ZNF416, ZNF551,
ALX3, RUVBL2, HOXD8, MYF5, ZBTB7B, MSX1, ZNF320, ZNF287, ZNF761, LOC344065, ZNF844, ZNF397, ZNF628, NANOG, HES6, NKX1-2, FOXO6, ZNF784, KLF5, E4F1, ZNF484, HOXB9, ZNF878, ZNF195, ZNF418,
ZNF773, KLF11, ZNF33A, LMX1A, SOX3, NPAS2, E2F1, EMX2, RORB, TFEC, ZNF664, ZNF547, NFIA, ETV5, MKX, LOC122539214, NACC1, ZNF267, POU5F1B, EVX2, ZNF548, ZNF146, SKIL, NHLH1, HNF4G,
ZNF578, ZNF836, ZNF627, HOXC6, IRX2, ZFP2, SP8, ZNF808, PTF1A, SNAPC4, ZNF853, FOXP3, ZFP1, NR2C1, HOXA7, NKX2-5, ZNF816, ZNF341, HSF4, RBPJL, ETS2, DMBX1, GRHL2, IRF5, TGIF1,
ZBTB22, DMRTA2, ZNF732, FOXA1, ZSCAN18, BARX2, ZNF497, BATF3, LEF1, HSF1, ZNF331, EN2, KLF9, ZNF660, ZNF75D, ZSCAN32, ZNF141, RARG, HES5, VEZF1, ZNF512B, ZNF721, E2F3, ZKSCAN1, HAND2,
SOX18, BPTF, ZNF883, POU4F3, DEAF1, ZNF239, ZNF132, RFXANK, HEYL, ZNF460, HMX1, MYOG, ZNF790, ZBTB11, NR1I2, ONECUT1, ZNF446, GLI3, NFYC, USF2, ZSCAN5A, THRAP3, RORC, SMAD3, GLI1,
KLF10, ZNF112, ZNF483, FOXL1, TFAP2D, ZNF138, TLX1, CCDC106, ZNF750, IKZF2, ZNF544, HOXA4, ZNF665, PRDM16, PRRX1, ELF4, KLF7, ZNF496, FOXP1, ZNF829, MACROH2A2, SIM1, ZNF84, E2F6, ZSCAN5B,
TLX3, EBF1, RAX2, ZNF605, ZNF780B, HOXB5, OVOL1, ZNF675, DACH1, TBX22, ZNF33B, ETV4, FOXP2, MAFB, ZNF678, TBX21, RFX4, GTF2A1, ZNF600, PGR, ZNF263, FOXO1, ZNF502, CASZ1, ZSCAN10,
ZNF644, FOXC2, MAFK, MZF1, SIX3, ZNF679, IRF6, ZNF454, CPHXL2, PURA, LHX1, FOXP4, WIZ, HOXA9, ZNF324B, MLX, ZNF490, ZNF707, GLIS2, ISX, CREB3L3, LOC105378952, NOTO, LOC101928917, ZNF516,
CREB3, TGIF2LX, ZNF521, TP53, E2F7, SOX12, CDX4, BCL11A, ZNF17, MNT, SIX6, HOXB13, CIC, HSFY1, ZNF251, UBA2, ZNF81, SALL4, PDX1, LOC100533646, ZNF772, ZNF814, ZNF726P1, NKX2-8, NPAS4,
ZNF335, E2F5, CREB3L4, TFAP2E, BARHL1, GMEB2, TP63, BHLHE40, NR2E3, TBX3, ZSCAN1, ISL1, HOXC10, SLC2A4RG, LOC100419780, MSX2, NKX2-1, MYOD1, ZNF536, ZNF300, ZSCAN16, MLXIPL, ZIC1, ZNF232, HOXB7,
ZNF41, HOXA6, NR4A1, ZNF571, NKX2-4, ZNF575, NKX2-6, ZNF607, SCX, THAP1, IRX4, RHOXF2, GLIS3, ESRRB, ZNF140, ZNF429, FOXD2, JUND, PASD1, KLF13, IRF7, SKOR2, ZNF648, TAF1, SNAPC3,
ZNF865, BACH2, PAX1, NR2F1, ZSCAN5DP, MITF, CTCFL, ZNF317, ASCL2, ZSCAN20, KLF2, GSX1, TCF23, RELA, MAZ, ZNF383, HDAC1, ZNF786, SOX15, FOXS1, PROX1, ZNF442, NFYA, FOSB, ZNF432,
PLAGL1, POU6F1, TFDP3, RFX8, ZNF594, TEAD2, ADRA2A, HSF2, ZNF296, NFATC3, ZNF48, ZNF562, FOXK1, HOXC11, OVOL3, DNMT3A, RARA, STAT1, GFI1, NLRC5, ZNF286B, ZNF208, RXRB, ZNF852, SIX5,
ZNF423, KLF1, SCRT2, NFE2L1, ZNF493, ZNF117, ZNF770, GATA1, TCF3, ZNF805, ZNF658B, ZNF280C, ZNF366, ZNF182, MEIS3P2, ZNF625, STAT5A, H2AZ1, RHOXF2B, ZNF621, RBAK, NHLH2, HOXA3, TFAP2B, TEAD3,
SP7, SOX11, NR3C1, TRPS1, MEF2D, MSC, MAF, TBX2, ZNF530, ZNF667, ZNF174, PKNOX2, YY2, ZNF471, ZNF384, HOXC9, HMX3, TCFL5, SNAI2, ZKSCAN3, TWIST1, SOX14, GLI2, CEBPG, GTF2B,
HOXD4, ZNF100, ETV6, EN1, NFATC1, HES4, ZNF726, ZNF501, HDAC4, PAX6, ZIK1, ZSCAN23, NR4A3, POU2F2, HDAC5, ZNF311, HOXD13, USF3, ASCL5, ZBTB24, ZBTB8A, FOXE1, HEY1, NR1H4, ZBED4,
WT1, ZNF676, ZNF683, CIART, SOX17, IKZF4, FOXL2, ZNF253, ZNF610, FOXF1, NFIL3, NFAT5, ZNF850, PAX5, NFKB2, ZNF75CP, SREBF2, RUNX1, CUX2, ZNF215, RORA, STOX2, RUNX2, ARGFX, HIVEP3,
POU5F1, MXI1, ZNF227, ZNF83, ZNF148, ANHX, MACROH2A1, KLRG1, ZNF57, ZBTB2, NTN1, UBP1, ELK3, ZNF589, ZFHX3, BMAL2, ZNF205, MEOX1, ZNF286A, ZNF729, TCF15, ETS1, CRX, MUC1, ZNF500,
ETV1, TCF24, ZNF280D, KLF4, UTY, PBX3, ZNF518B, ZNF728, FOS, ZNF382, ZNF624, NR1D2, FOXD4L1, ZNF44, TBP, GFI1B, HNRNPU, RUNX3, FOXE3, ZNF410, DBP, ZNF212, OSR2, ENO1, HOXB6,
FOXI1, ZNF704, DDIT3, HOXC8, JUN, ZNF417, ZNF441, TFE3, ZNF615, TFAP2A, ZNF30, HNF4A, ZFY, TBX10, PAX7, RFX7, SOX8, ZNF419, SOX4, ZGPAT, REST, RFX5, ZNF845, SOX2, ZNF573,
GSC, EVX1, CREM, MAFF, ZNF154, GCM2, ZNF468, ZNF217, RBL1, ZNF260, ZNF717, AEBP1, PITX3, SKOR1, IKZF5, ZNF737, KLF6, MELTF, TCF7L1, NOBOX, HOXB1, ZNF689, TBX4, TFCP2L1, HNF1B,
ZNF408, DHX9, ZNF714, ZNF526, SRF, JDP2, LOC101927685, NKX6-3, POU3F2, VAX1, NKX3-1, FOXD4L5, LHX4, HEY2, BMAL1, NKX6-2, MYH2, TPRX1, MECOM, HOXB4, ZNF569, ZNF485, NTN3, ZNF362, ZNF552,
ZNF534, ZNF880, NFIX, ZNF564, IKZF3, E2F2, HOXD9, DLX3, PHOX2A, MGAM, HBP1, NFXL1, RBL2, ZNF570, HOXC13, VSX2, GATA2, ZNF587, GRHL1, NKX6-1, ZSCAN29, MSGN1, AIRE, HNF1A, ZNF793,
E2F4, ZFP28, NFYB, ZNF224, ZIC4, ZKSCAN4, E2F8, SP6, MYC, ZIC2, ZNF540, STAT2, STOX1, ZNF681, ZNF281, ZNF431, ZNF525, ZNF517, ZNF264, HOXD3, TBX5, PAX8, DRGX, RBPJ, RFX6,
NR1I3, EBF4, SOX6, FOXJ1, GLI4, TGIF2LY, ZNF219, ARNT2, HOXB3, PPARG, CHD2, RARB, CTCF, DMRT1, ZNF473, MXD1, ZNF98, FOSL1, ZNF682, ZNF611, ZNF467, NFATC4, ZNF577, ALX4, MYBL1,
FOXM1, ZNF597, SREBF1, RHOXF1, ZNF175, ZNF835, CDKN2AIP, ZNF724, IRF4, ZNF789, KDM6A, ZNF595, IRF1, ZNF430, ZSCAN9, ZNF527, POU3F4, HDAC6, HIF1A, MAFG, ZNF93, KLF3, FERD3L, POU5F2, LHX6,
MED8, ZNF662, BORCS8-MEF2B, ZNF449, ZNF322, ZNF443, ZNF420, ZBTB9, ZNF574, HOXA1, FOXF2, NEUROG3, GZF1, ZNF250, TBXT, ZBTB16, ZNF121, NFE2L3, SOX21, PITX2, ZNF396, ZNF18, ZNF395, DPRX, ELF1,
MESP1, FOXJ2, ERG, MYCL, EMX1, BATF2, ZBTB7A, SAFB, GATA3, BATF, NPAS3, ZNF280A, ZNF567, HELT, NFIC, IRX3, ZNF528, ZNF354A, RB1, LOC105371346, CEBPD, ZNF696, ZNF165, RFX1, ZNF584,
ZNF226, ZNF710, ZEB1, CLOCK, ZBTB38, MEF2C, BBX, ASCL1, NACC2, HIF3A, BARHL2, TGIF2, TBX19, ZNF765, MEIS1, SOX7, EGR3, THAP11, ZNF876P, MTA1, DMRTC1, PAX4, ZNF888, ZNF626, ZNF510,
CDX1, IRF9, ESR2, MXD3, ZNF257, ASCL3, FOXO3B, HMGA1, NFX1, ZNF181, ZIC5, SPIB, ZNF586, FOXB2, ZNF283, ZNF333, ZNF34, FOXI2, ZNF23, RPS3, TCF7, ELK4, ZNF799, ZFHX4, TAL2,
ZNF2, LHX2, SOX13, ZNF433, SNAI1, PBX1, SALL2, SIM2, CREBRF, FOXO3, HSF5, ZNF26, SIX2, ZSCAN5C, HOXC4, ZSCAN21, TBR1, MEIS3P1, FOXD4L6, SATB2, ZNF492, OVOL2, ZNF524, ZNF623, HOXB8,
SMAD9, CDX2, ZNF137P, EGR2, ZNF763, IKZF1, OTX2, ZNF549, SATB1, FOXD4, ZNF354C, ZKSCAN5, MYBL2, PRKRA, ONECUT3, ZNF735, FOXB1, ZNF543, CALCOCO1, ZNF184, EOMES, PROX2, TAL1, ZNF841, ZNF746,
FOXI3, ZNF394, ZNF563, ZNF480, ZFHX2, AZF1, NR5A2, DLX4, YY1, FOXD1, NRL, HOXD11, FOXJ3, ZNF774, ZNF236, GCM1, ELK1, NR2F6, GMEB1, HOXD10, ZNF28, SFTPC, ZNF213, DLX2, ZNF658,
NPAS1, STAT3, ZNF274, TEF, GARS1, TBX6, HOXA10, ZFP42, HOXA13, INSM2, CC2D1A, ZNF718, CUX1, POU2F1, ZNF189, FOSL2, MYCLP1, ZNF616, ZNF90, NR4A2, ZNF713, ZNF514, ZNF85, ZNF334, ZNF646,
NR2E1, NFIB, RFXAP, ZNF71, FEZF1, ZNF92, PKNOX1, GATA4, ZNF821, SOX1, MAPRE3, VAX2, ZNF91, HIVEP1, IRX5, TWIST2, DMRT2, NANOGP8, ZNF202, ZNF700, ZBTB10, PLAG1, LHX9, ZNF792, ZNF415,
TFCP2, ZNF426, TCF21, ZNF99, ZNF680, ZNF275, KLF8, NFKB1, ZNF66, LHX5, NSD1, ZBTB5, ZNF565, CCAR1, POU4F1, HES3, ZNF142, NR1H3, ATF4, ZNF479, ZNF736, ZNF284, TEAD4, ZNF670, TLX2,
NR5A1, PRDM2, ZNF24, ZBTB43, CYP27B1, POU4F2, NFE2L2, CEBPA, ZFP92, ZNF350, MAX, PSG1, ZNF135, POU6F2, DACH2, SCRT1, ZNF345, ZNF677, MYB, FOXA2, ZNF823, FOXA3, CC2D1B, CDC5L, FOXK2,
MEIS2, ASCL4, SOX9, DUX4L1, ZNF691, JUNB, ZFAT, TBX20, ZNF711, HOXD1, TBPL1, ZNF74, ZBTB41, ZEB2, ATF1, SPI1, FOXC1, TOP1, HMX2, GBX1, SALL1, MYCN, GRHL3, ACTN4, IRF2,
KDM6B, ESR1, GBX2, RFX3, HOXA11, LMX1B, ZNF692, ZNF347, ZNF256, DLX6, ZNF568, ZNF518A, ZNF580, ZNF7, ZNF697, PER1, DLX1, H3-3A, GLIS1, HINFP, ZNF730, ZKSCAN8, ZNF157, LITAF, ZNF211,
LEUTX, FOXO4, NFATC2, IRX6, PROP1, KLF15, ZNF708, PRDM1, MESP2, ATF2, DHX36, ZNF630, ZKSCAN2, ZNF367, ZFP14, STAT5B, ZNF649, ZNF671, ZNF506, ZNF879, ZFP62, ZNF546, ATF3, THRA, RFX2,
BACH1, ZNF776, ZSCAN26, DMRTB1, BCL11B, IRX1, PRDM14, CREB1, ARNT, ZNF470, SMAD5, THRB, PAX2, XBP1, EPAS1, RXRA, MEOX2, ADNP, EGR4, NKRF, TFAP4, ZFP30, ZNF583, ZNF8, ZNF302,
SARS1, ALX1, GABPA, BARX1, BHLHE41, TP73, ZBTB48, HHEX, ZNF519, NKX3-2, ONECUT2, NR1D1, SOX30, INSM1, TCF4, NKX2-3, ZNF43, ZBTB17, TBX1, ZNF791, TFAP2C, ZNF114, ZSCAN25, NKX2-2, ZNF585B,
ZNF197, MYF6, ZNF354B, KLF16, MEF2A, CEBPB, BSX, BHLHA9, NR2C2, ZSCAN4, KLF17, ZSCAN31, ZNF101, PRDM4, PBX2P1, STAT4, ZNF12, ZNF766, ZNF324, ZKSCAN7, IRF8, ZNF655, OXSR1, ATF5, OTP,
ZNF444, ZNF629, TCF12, PITX1, DMRTC2, ZBED1, ZNF639, MYNN, PRDM15, RELB, ZSCAN12, PAX3, ZNF304, RBMX, ZNF585A, TFEB, ZNF486, AKR1B1, IRF3, NR2F2, SMAD4, ZNF701, SMAD2, ZNF709, ZIC3,
PHOX2B
